Cell type: CD1C+_A dendritic cell, Blood
Species: Homo sapiens
Database: CellMarker 2.0
Cell Ontology: CL:0001056
Papers: Single-cell RNA-seq reveals new types of human blood dendritic cells, monocytes, and progenitors. Science (New York, N.Y.) 2017 (PMID 28428369)
Tissue: Blood
Condition: normal

Marker genes (31):
- ADAM8 (ADAM metallopeptidase domain 8): single-cell sequencing (PMID 28428369)
- AREG (amphiregulin): single-cell sequencing (PMID 28428369)
- CACNA2D3 (calcium voltage-gated channel auxiliary subunit alpha2delta 3): single-cell sequencing (PMID 28428369)
- CCR6 (C-C motif chemokine receptor 6): single-cell sequencing (PMID 28428369)
- CD1C (CD1c molecule): single-cell sequencing (PMID 28428369)
- CD1D (CD1d molecule): single-cell sequencing (PMID 28428369)
- CD1E (CD1e molecule): single-cell sequencing (PMID 28428369)
- CD2 (CD2 molecule): single-cell sequencing (PMID 28428369)
- CD33 (CD33 molecule): single-cell sequencing (PMID 28428369)
- CLEC10A (C-type lectin domain containing 10A): single-cell sequencing (PMID 28428369)
- CLEC17A (C-type lectin domain containing 17A): single-cell sequencing (PMID 28428369)
- CLEC4A (C-type lectin domain family 4 member A): single-cell sequencing (PMID 28428369)
- CLIC2 (CLIC family member 2): single-cell sequencing (PMID 28428369)
- CREB5 (cAMP responsive element binding protein 5): single-cell sequencing (PMID 28428369)
- ENTPD1 (ectonucleoside triphosphate diphosphohydrolase 1): single-cell sequencing (PMID 28428369)
- ETS2 (ETS proto-oncogene 2, transcription factor): single-cell sequencing (PMID 28428369)
- FCER1A (Fc epsilon receptor Ia): single-cell sequencing (PMID 28428369)
- FCGR2B (Fc gamma receptor IIb): single-cell sequencing (PMID 28428369)
- ITGA5 (integrin subunit alpha 5): single-cell sequencing (PMID 28428369)
- LPCAT1 (lysophosphatidylcholine acyltransferase 1): reported as AGPAT9; single-cell sequencing (PMID 28428369)
- MBOAT7 (membrane bound acylglycerophosphatidylinositol O-acyltransferase MBOAT7): single-cell sequencing (PMID 28428369)
- NOD2 (nucleotide binding oligomerization domain containing 2): single-cell sequencing (PMID 28428369)
- NR4A2 (nuclear receptor subfamily 4 group A member 2): single-cell sequencing (PMID 28428369)
- PEA15 (proliferation and apoptosis adaptor protein 15): single-cell sequencing (PMID 28428369)
- PER1 (period circadian regulator 1): single-cell sequencing (PMID 28428369)
- PID1 (phosphotyrosine interaction domain containing 1): single-cell sequencing (PMID 28428369)
- PTAFR (platelet activating factor receptor): single-cell sequencing (PMID 28428369)
- PTGS1 (prostaglandin-endoperoxide synthase 1): single-cell sequencing (PMID 28428369)
- SLC2A3 (solute carrier family 2 member 3): single-cell sequencing (PMID 28428369)
- SMN1 (survival of motor neuron 1, telomeric): reported as SMA; single-cell sequencing (PMID 28428369)
- TMEM273 (transmembrane protein 273): single-cell sequencing (PMID 28428369)
